LINC00163 (long independently transcribed non-coding RNA 163)
Homo sapiens, LncTarD

Positively regulated targets (2):
- AKAP12 (A-kinase anchoring protein 12): Gastric cancer, ceRNA(miR-183), cell invasion(+);cell metastasis(+); PMID 31894433
- TCF21 (transcription factor 21): Lung cancer, transcriptional regulation, cell proliferation(-);cell migration(-);cell invasion(-);apoptosis process(+); PMID 30662806
